phenylalanine-tRNA ligase activity
Macaca mulatta, Gene Ontology annotations

Catalysis of the reaction: ATP + L-phenylalanine + tRNA(Phe) = AMP + diphosphate + L-phenylalanyl-tRNA(Phe).

Identifier: GO:0004826
Synonyms: phenylalanyl-tRNA synthetase activity
Parent terms: is a aminoacyl-tRNA ligase activity
Aspect: molecular function
Evidence codes: IBA biological aspect of ancestor; IEA electronic annotation

Genes annotated directly (4):
- FARS2 (phenylalanyl-tRNA synthetase 2, mitochondrial): enables, IEA; IBA
- FARSB (phenylalanyl-tRNA synthetase subunit beta): enables, IEA | contributes to, IBA
- LRRC47 (leucine rich repeat containing 47): enables, IEA
- FARSA (phenylalanyl-tRNA synthetase subunit alpha): enables, IEA; IBA
